Sphingolipid metabolism
Homo sapiens, Harmonizome dataset Reactome Pathways 2024

Link: https://reactome.org/PathwayBrowser/#/R-HSA-428157
Set type: pathway
Association: protein-pathway associations from curated pathways
Measurement: association by literature curation

Genes (107):
HEXB, CERS4, VAPA, SGPP2, ABCC1, ACER3, SAMD8, NEU2, ARSG, FA2H, ASAH1, SPTLC2, GLA, CERK, CYB5B, GLB1, ARSA, GBA2, ASAH2, PLPP2, SPTSSB, ARSK, GLB1L2, ALDH3A2, SPHK2,
CTSA, GBA1, CERS5, CERS2, B4GALT6, ST6GALNAC6, GM2A, ARSJ, ORMDL2, OSBP, SPNS2, VAPB, SPTLC3, ARSI, ARSB, NEU1, PRKD3, CERS3, SPTSSA, NEU4, A4GALT, SPTLC1, UGT8, SMPD4, B4GALNT1,
PRKD2, ARSH, PRKD1, ST3GAL2, B3GALNT1, CERS1, KDSR, SPHK1, NEU3, ACER1, MFSD2B, M6PR, SMPD1, SUMF1, HEXA, ARSL, B3GALT4, DEGS2, GBA3, ST3GAL3, GAL3ST1, GLB1L, SMPD3, GLB1L3, FUT2,
B4GALT5, PLPP1, ALDH3B1, ST8SIA5, CERS6, ST6GALNAC5, CSNK1G2, STS, PSAP, UGCG, PLPP3, ABCG2, SUMF2, CERT1, ALDH3B2, ACER2, FUT1, SMPD2, DEGS1, SGMS2, ST3GAL5, GALC, ENPP7, ORMDL1, ARSF,
PPM1L, SGPP1, B3GNT5, ORMDL3, SGMS1, ARSD, SGPL1
